# AXIN1

Organism: Homo sapiens
Source: miEAA, miRTarBase mature

microRNAs (7):
hsa-miR-769-3p, hsa-miR-218-5p, hsa-miR-335-5p, hsa-miR-484, hsa-miR-320a-3p, hsa-miR-92a-3p, hsa-miR-320c
